Relations of Homo sapiens EPM2AIP1 in curated interaction databases, through Pathway Commons

EPM2AIP1 interacts with ACTN1 (IntAct/BioGRID) [PMID 25416956, 32296183]; APPL2 (IntAct/BioGRID) [PMID 32296183]; AR (BioGRID) [PMID 35785414]; ARHGEF5 (IntAct/BioGRID) [PMID 32296183]; ARMH3 (BioGRID) [PMID 35831314]; BMI1 (IntAct) [PMID 34316702]; BRCA1 (IntAct/BioGRID) [PMID 29656893]; C1orf50 (IntAct/BioGRID) [PMID 21516116, 25416956]; CBFA2T3 (BioGRID) [PMID 32296183]; CBL (BioGRID) [PMID 36470425]; CCNB1IP1 (IntAct/BioGRID) [PMID 21516116, 25416956, 31515488]; CCNF (BioGRID) [PMID 36114006]; CITED1 (BioGRID) [PMID 33961781]; CNTROB (IntAct/BioGRID) [PMID 32296183]; CPSF7 (IntAct/BioGRID) [PMID 25416956]; CSNK1A1 (IntAct/BioGRID) [PMID 23455922, 32707033, 36736316]; CSNK1A1L (BioGRID) [PMID 36736316]; DHX40 (IntAct/BioGRID) [PMID 28514442, 33961781]; DTX3 (IntAct/BioGRID) [PMID 32296183]; EMP2 (BioGRID) [PMID 12782127]; EPM2A (BIND/HPRD) [PMID 12782127]; FAM20C (BioGRID) [PMID 32149426]; FHL3 (IntAct/BioGRID) [PMID 25416956]; GFAP (IntAct/BioGRID) [PMID 32296183]; HNF4A (BIND) [PMID 14988562].
EPM2AIP1 interacts with HSF2BP (IntAct/BioGRID) [PMID 32296183]; KCTD1 (IntAct/BioGRID) [PMID 25416956]; KCTD9 (IntAct/BioGRID) [PMID 32296183]; KRT16 (IntAct/BioGRID) [PMID 32296183]; KRT75 (IntAct/BioGRID) [PMID 32296183]; LDB2 (IntAct/BioGRID) [PMID 32296183]; LIN52 (IntAct/BioGRID) [PMID 32296183]; LNX1 (IntAct/BioGRID) [PMID 32296183]; MAD2L1 (IntAct/BioGRID) [PMID 32296183, 33961781]; MAD2L1BP (BioGRID) [PMID 33961781]; MAGEA3 (BioGRID) [PMID 31267705]; MEOX2 (IntAct/BioGRID) [PMID 25416956, 32296183]; MX1 (BioGRID) [PMID 25447205]; NOC4L (IntAct/BioGRID) [PMID 32296183]; NPEPL1 (BioGRID) [PMID 35831314]; NTRK1 (BioGRID) [PMID 25921289]; OTUD7B (IntAct/BioGRID) [PMID 32296183]; PICK1 (IntAct/BioGRID) [PMID 32296183]; PLEKHA4 (BioGRID) [PMID 31091453]; PRNP (BioGRID) [PMID 36543142]; PRTFDC1 (IntAct/BioGRID) [PMID 25416956, 32296183]; PSMA7 (IntAct/BioGRID) [PMID 32296183]; RAB24 (BioGRID) [PMID 33961781]; RBMY1F (IntAct/BioGRID) [PMID 32296183]; RBMY1J (IntAct/BioGRID) [PMID 32296183].
EPM2AIP1 interacts with REL (IntAct/BioGRID) [PMID 25416956]; RNF4 (BioGRID) [PMID 29180619]; SERPINF1 (IntAct/BioGRID) [PMID 25416956, 25910212, 32296183]; SOX2 (BioGRID) [PMID 34732716]; SWSAP1 (IntAct/BioGRID) [PMID 32296183]; TFIP11 (IntAct/BioGRID) [PMID 32296183]; TNFAIP1 (IntAct/BioGRID) [PMID 25416956]; TNKS (IntAct/BioGRID) [PMID 32296183]; TRA2B (IntAct/BioGRID) [PMID 32296183]; TRIM50 (IntAct/BioGRID) [PMID 32296183]; TRIM54 (IntAct/BioGRID) [PMID 25416956, 32296183]; TRIM67 (BioGRID) [PMID 36215168]; USP54 (IntAct/BioGRID) [PMID 32296183]; VPS52 (IntAct/BioGRID) [PMID 25416956, 32296183]; WEE2-AS1 (BioGRID) [PMID 36168628]; ZBTB14 (IntAct/BioGRID) [PMID 25416956, 32296183]; ZCCHC3 (BioGRID) [PMID 35831314]; ZIM2 (IntAct/BioGRID) [PMID 32296183]; ZNF620 (IntAct/BioGRID) [PMID 32296183]; ZRANB1 (BioGRID) [PMID 35944360]; ZSCAN18 (IntAct/BioGRID) [PMID 28514442, 32296183, 33961781].